# Submucous cleft of soft and hard palate

Organism: Homo sapiens
Source: Human Phenotype Ontology gene annotations

Soft and hard-palate submucous clefts are characterized by bony defects in the midline of the soft and hard palate that are covered by the lining (ie mucous membrane) of the roof of the mouth.

Genes with this phenotype in their diseases (2):
- ZEB2 (zinc finger E-box binding homeobox 2): Mowat-Wilson syndrome due to monosomy 2q22 (ORPHA:261537, very rare); Mowat-Wilson syndrome due to a ZEB2 point mutation (ORPHA:261552, very rare)
- STAG2 (STAG2 cohesin complex component): Mullegama-Klein-Martinez syndrome (OMIM:301022, 1/1)

Identifier: HP:0410031
Parent terms: is a Cleft soft palate; is a Cleft hard palate; is a Submucous cleft palate
